Pathway: BIOCARTA_SODD_PATHWAY
Species: Rattus norvegicus
Database: MSigDB C2, Enrichment Map gene sets
Note: members projected from human orthologs

Genes (10):
Tnfrsf1a, Bag4, Traf2, Casp8, Fadd, Tradd, Ripk1, Tnf, Tnfrsf1b, Birc3
